# PMC10121712-41467 2023 37437 MOESM21 ESM.xlsx-Resting-Up

Organism: Homo sapiens
Source: Enrichr library Rummagene signatures
Set type: gene sets mined from supplementary tables of open-access papers
Resource: https://rummagene.com/

Labelled up (28):
- CSMD3 (CUB and Sushi multiple domains 3)
- GPR34 (G protein-coupled receptor 34)
- GCNT1 (glucosaminyl (N-acetyl) transferase 1)
- P2RY13 (purinergic receptor P2Y13)
- PLXDC2 (plexin domain containing 2)
- MFAP3 (microfibril associated protein 3)
- CX3CR1 (C-X3-C motif chemokine receptor 1)
- LRRC3 (leucine rich repeat containing 3)
- RAB39A (RAB39A, member RAS oncogene family)
- GTF2H2C (GTF2H2 family member C)
- CCR5 (C-C motif chemokine receptor 5)
- LRBA (LPS responsive beige-like anchor protein)
- ARHGAP5 (Rho GTPase activating protein 5)
- TMEM119 (transmembrane protein 119)
- CD164 (CD164 molecule)
- GOLM1 (golgi membrane protein 1)
- ADGRG1 (adhesion G protein-coupled receptor G1)
- MED12L (mediator complex subunit 12L)
- CST3 (cystatin C)
- SELPLG (selectin P ligand)
- SALL1 (spalt like transcription factor 1)
- GTF2H2C_2 (GTF2H2 family member C, copy 2)
- P2RY12 (purinergic receptor P2Y12)
- GTF2H2 (general transcription factor IIH subunit 2)
- TLR3 (toll like receptor 3)
- PMEPA1 (prostate transmembrane protein, androgen induced 1)
- GPR155 (G protein-coupled receptor 155)
- SPARC (secreted protein acidic and cysteine rich)

Study: PMC10121712
